Mesangial cell, Kidney
Mus musculus, CellMarker 2.0

Cell Ontology: CL:0000650
Papers: Psychrophilic proteases dramatically reduce single-cell RNA-seq artifacts: a molecular atlas of kidney development. Development (Cambridge, England) 2017 (PMID 28851704) | Representation and relative abundance of cell-type selective markers in whole-kidney RNA-Seq data. Kidney international 2019 (PMID 30826016) | Tripartite Separation of Glomerular Cell Types and Proteomes from Reporter-Free Mice. Journal of the American Society of Nephrology : JASN 2021 (PMID 34074698) | However, markers characteristic  of M2 Macrophagesuch as Cd204, IL-10 and arginase-1 (Arg-1) were not altered by the  presence of NOX5 expression and diabetes in Nox4 KO mice (Fig. S4 C-E). Diabetes 2022 (PMID 35275988)
Tissue: Kidney
Condition: normal

Marker genes (209):
- Mcam: single-cell sequencing (PMID 28851704)
- Lpp: single-cell sequencing (PMID 28851704)
- Myo1b: single-cell sequencing (PMID 28851704)
- F2r: single-cell sequencing (PMID 28851704)
- Ets1: single-cell sequencing (PMID 28851704)
- Cert1: reported as Col4a3bp; single-cell sequencing (PMID 28851704)
- Igfbp7: single-cell sequencing (PMID 28851704)
- Rgs5 (regulator of G-protein signaling 5): single-cell sequencing (PMID 28851704)
- Nrp1 (neuropilin 1): single-cell sequencing (PMID 28851704)
- Ddah1: single-cell sequencing (PMID 28851704)
- Tpm1: single-cell sequencing (PMID 28851704)
- Hmg20b: single-cell sequencing (PMID 28851704)
- Mgst3: single-cell sequencing (PMID 28851704)
- Nab1: single-cell sequencing (PMID 28851704)
- Tek: experiment (PMID 30826016)
- Pdgfa: single-cell sequencing (PMID 28851704)
- Coxfa4l2 (cytochrome c oxidase associated subunit FA4L2): single-cell sequencing (PMID 28851704)
- Gnas: single-cell sequencing (PMID 28851704)
- Myl6: single-cell sequencing (PMID 28851704)
- Notch3: single-cell sequencing (PMID 28851704)
- 4930523C07Rik: single-cell sequencing (PMID 28851704)
- Camta1: single-cell sequencing (PMID 28851704)
- Dbi: single-cell sequencing (PMID 28851704)
- Cd9: single-cell sequencing (PMID 28851704)
- Lmo7: single-cell sequencing (PMID 28851704)
- Csnk1e: single-cell sequencing (PMID 28851704)
- Crip1: single-cell sequencing (PMID 28851704)
- Tns3: single-cell sequencing (PMID 28851704)
- Zfhx3: single-cell sequencing (PMID 28851704)
- Heyl: single-cell sequencing (PMID 28851704)
- Ano1: single-cell sequencing (PMID 28851704)
- Abi2: single-cell sequencing (PMID 28851704)
- Epas1: single-cell sequencing (PMID 28851704)
- Pdgfrb: experiment (PMID 30826016); single-cell sequencing (PMID 28851704)
- Tcaf1: reported as Fam115a; single-cell sequencing (PMID 28851704)
- Pawr: experiment (PMID 30826016)
- Ilk: single-cell sequencing (PMID 28851704)
- Hspb1: single-cell sequencing (PMID 28851704)
- Slc6a6: single-cell sequencing (PMID 28851704)
- Des: single-cell sequencing (PMID 28851704)
- Hs3st3b1: single-cell sequencing (PMID 28851704)
- Itga8: experiment (PMID 30826016)
- Ccn2: reported as Ctgf; single-cell sequencing (PMID 28851704)
- Pfn1: single-cell sequencing (PMID 28851704)
- Cd248: single-cell sequencing (PMID 28851704)
- Limch1 (LIM and calponin homology domains 1): single-cell sequencing (PMID 28851704)
- Alad: single-cell sequencing (PMID 28851704)
- Tns1: single-cell sequencing (PMID 28851704)
- Acta2: single-cell sequencing (PMID 28851704)
- Serinc3: single-cell sequencing (PMID 28851704)
- Rgs2: single-cell sequencing (PMID 28851704)
- Adcy6: single-cell sequencing (PMID 28851704)
- Ppp1r12a: single-cell sequencing (PMID 28851704)
- Mfge8: single-cell sequencing (PMID 28851704)
- Limd1: single-cell sequencing (PMID 28851704)
- Actn4: single-cell sequencing (PMID 28851704)
- Hip1: single-cell sequencing (PMID 28851704)
- Csrp2: single-cell sequencing (PMID 28851704)
- Dusp3: single-cell sequencing (PMID 28851704)
- Itga1: single-cell sequencing (PMID 28851704)
- Igf2: single-cell sequencing (PMID 28851704)
- Cd200: single-cell sequencing (PMID 28851704)
- Bcam: single-cell sequencing (PMID 28851704)
- Map3k20: reported as Zak; single-cell sequencing (PMID 28851704)
- Fhl1: single-cell sequencing (PMID 28851704)
- Anxa1: single-cell sequencing (PMID 28851704)
- Gja5: single-cell sequencing (PMID 28851704)
- Cald1 (caldesmon 1): single-cell sequencing (PMID 28851704)
- Hbegf: single-cell sequencing (PMID 28851704)
- Uba2: single-cell sequencing (PMID 28851704)
- Col4a2: single-cell sequencing (PMID 28851704)
- Airn: single-cell sequencing (PMID 28851704)
- NOX5: experiment (PMID 35275988)
- Calm1: single-cell sequencing (PMID 28851704)
- Hmgcs2: single-cell sequencing (PMID 28851704)
- Mef2c: single-cell sequencing (PMID 28851704)
- Nostrin: single-cell sequencing (PMID 28851704)
- Myl9: single-cell sequencing (PMID 28851704)
- Tns2: reported as Tenc1; single-cell sequencing (PMID 28851704)
- Rsu1: single-cell sequencing (PMID 28851704)
- Pls3 (plastin 3 (T-isoform)): single-cell sequencing (PMID 28851704)
- Ndrg2: single-cell sequencing (PMID 28851704)
- Map3k7cl: single-cell sequencing (PMID 28851704)
- Gng11: single-cell sequencing (PMID 28851704)
- Afap1l2: single-cell sequencing (PMID 28851704)
- Cst3 (cystatin C): single-cell sequencing (PMID 28851704)
- Ccnd1: single-cell sequencing (PMID 28851704)
- Itga4: single-cell sequencing (PMID 28851704)
- Robo1: single-cell sequencing (PMID 28851704)
- Ebf1: single-cell sequencing (PMID 28851704)
- Esam: single-cell sequencing (PMID 28851704)
- Thy1: experiment (PMID 30826016)
- Hes1: single-cell sequencing (PMID 28851704)
- Gata3: experiment (PMID 30826016); single-cell sequencing (PMID 28851704)
- Serpine2: experiment (PMID 30826016)
- Blmh: single-cell sequencing (PMID 28851704)
- Mylip: single-cell sequencing (PMID 28851704)
- Adamts5: single-cell sequencing (PMID 28851704)
- Col4a1 (collagen, type IV, alpha 1): single-cell sequencing (PMID 28851704)
- Steap4: single-cell sequencing (PMID 28851704)
- Adgrg6: reported as Gpr126; single-cell sequencing (PMID 28851704)
- Tm4sf1 (transmembrane 4 superfamily member 1): single-cell sequencing (PMID 28851704)
- Gjc1: single-cell sequencing (PMID 28851704)
- Sh2b3: single-cell sequencing (PMID 28851704)
- Agtr1a: single-cell sequencing (PMID 28851704)
- Prex2: single-cell sequencing (PMID 28851704)
- Art3 (ADP-ribosyltransferase 3): single-cell sequencing (PMID 28851704)
- Fam162a: single-cell sequencing (PMID 28851704)
- Vcl: single-cell sequencing (PMID 28851704)
- Fn1: experiment (PMID 30826016)
- Fermt2: single-cell sequencing (PMID 28851704)
- Lmna: single-cell sequencing (PMID 28851704)
- Apbb2: single-cell sequencing (PMID 28851704)
- Cpd: single-cell sequencing (PMID 28851704)
- Jag1: single-cell sequencing (PMID 28851704)
- Aoc3: single-cell sequencing (PMID 28851704)
- Synpo: single-cell sequencing (PMID 28851704)
- Nrarp: single-cell sequencing (PMID 28851704)
- Rgs3: single-cell sequencing (PMID 28851704)
- Vim: single-cell sequencing (PMID 28851704)
- Fabp5: single-cell sequencing (PMID 28851704)
- Mecom: single-cell sequencing (PMID 28851704)
- Rasgrp2 (RAS, guanyl releasing protein 2): single-cell sequencing (PMID 28851704)
- Gnai1: single-cell sequencing (PMID 28851704)
- Rasl11a: single-cell sequencing (PMID 28851704)
- Dag1: single-cell sequencing (PMID 28851704)
- Rapgef4: single-cell sequencing (PMID 28851704)
- Tagln: single-cell sequencing (PMID 28851704)
- Tbx18: experiment (PMID 30826016)
- Bnip2: single-cell sequencing (PMID 28851704)
- Cep112: single-cell sequencing (PMID 28851704)
- Ccr7: experiment (PMID 30826016)
- Tagln2: single-cell sequencing (PMID 28851704)
- Cpm: single-cell sequencing (PMID 28851704)
- Akr1b7: single-cell sequencing (PMID 28851704)
- Slc12a2 (solute carrier family 12, member 2): single-cell sequencing (PMID 28851704)
- Hopx: single-cell sequencing (PMID 28851704)
- Efnb2: single-cell sequencing (PMID 28851704)
- Cspg4: single-cell sequencing (PMID 28851704)
- Chp1 (calcineurin-like EF hand protein 1): single-cell sequencing (PMID 28851704)
- Arpc5 (actin related protein 2/3 complex, subunit 5): single-cell sequencing (PMID 28851704)
- Rergl: single-cell sequencing (PMID 28851704)
- Tinagl1: single-cell sequencing (PMID 28851704)
- LTO1: reported as Oraov1; single-cell sequencing (PMID 28851704)
- Rnf144a: single-cell sequencing (PMID 28851704)
- Pcp4l1: single-cell sequencing (PMID 28851704)
- Phtf2: single-cell sequencing (PMID 28851704)
- Sparcl1: single-cell sequencing (PMID 28851704)
- Gm13889: single-cell sequencing (PMID 28851704)
- Lgalsl: single-cell sequencing (PMID 28851704)
- Frmd6: single-cell sequencing (PMID 28851704)
- Atp1b2: single-cell sequencing (PMID 28851704)
- Arid5b (AT-rich interaction domain 5B): experiment (PMID 30826016); single-cell sequencing (PMID 28851704)
- Dstn: single-cell sequencing (PMID 28851704)
- Cbfa2t3 (CBFA2/RUNX1 translocation partner 3): single-cell sequencing (PMID 28851704)
- Htatsf1: single-cell sequencing (PMID 28851704)
- S100a13: single-cell sequencing (PMID 28851704)
- Iqgap1 (IQ motif containing GTPase activating protein 1): single-cell sequencing (PMID 28851704)
- Rap1a: single-cell sequencing (PMID 28851704)
- Sfrp2 (secreted frizzled-related protein 2): single-cell sequencing (PMID 28851704)
- Msn: single-cell sequencing (PMID 28851704)
- Plscr2: single-cell sequencing (PMID 28851704)
- Plk2: single-cell sequencing (PMID 28851704)
- Cited2: single-cell sequencing (PMID 28851704)
- Cyb5r3 (cytochrome b5 reductase 3): single-cell sequencing (PMID 28851704)
- Klf7: single-cell sequencing (PMID 28851704)
- Fam107b: single-cell sequencing (PMID 28851704)
- Eps8: single-cell sequencing (PMID 28851704)
- Serpini1: single-cell sequencing (PMID 28851704)
- App (amyloid beta precursor protein): single-cell sequencing (PMID 28851704)
- Myh11: single-cell sequencing (PMID 28851704)
- Fam81a (family with sequence similarity 81, member A): single-cell sequencing (PMID 28851704)
- Cavin3: reported as Prkcdbp; single-cell sequencing (PMID 28851704)
- Pkig (protein kinase inhibitor, gamma): single-cell sequencing (PMID 28851704)
- Tppp3: single-cell sequencing (PMID 28851704)
- Mylk: single-cell sequencing (PMID 28851704)
- Rap2a: single-cell sequencing (PMID 28851704)
- Emid1: single-cell sequencing (PMID 28851704)
- 2810025M15Rik: single-cell sequencing (PMID 28851704)
- Tpm2: single-cell sequencing (PMID 28851704)
- Vasp: single-cell sequencing (PMID 28851704)
- Kcnj8: single-cell sequencing (PMID 28851704)
- Zyx: single-cell sequencing (PMID 28851704)
- Rbpms: single-cell sequencing (PMID 28851704)
- Nt5e: reported as CD73; experiment (PMID 34074698)
- Adam9: single-cell sequencing (PMID 28851704)
- SM22-α: experiment (PMID 35275988)
- Ednrb: single-cell sequencing (PMID 28851704)
- Il13ra1: single-cell sequencing (PMID 28851704)
- Mustn1: single-cell sequencing (PMID 28851704)
- Arpc2: single-cell sequencing (PMID 28851704)
- Flna: single-cell sequencing (PMID 28851704)
- Rcan2: single-cell sequencing (PMID 28851704)
- Oaz2: single-cell sequencing (PMID 28851704)
- S100a6: single-cell sequencing (PMID 28851704)
- Tgfb2: single-cell sequencing (PMID 28851704)
- Cd151: single-cell sequencing (PMID 28851704)
- Btg1: single-cell sequencing (PMID 28851704)
- Sptbn1: single-cell sequencing (PMID 28851704)
- Crip2: single-cell sequencing (PMID 28851704)
- Arpc1b: single-cell sequencing (PMID 28851704)
- Dkk2 (dickkopf WNT signaling pathway inhibitor 2): single-cell sequencing (PMID 28851704)
- Psen2 (presenilin 2): single-cell sequencing (PMID 28851704)
- Carmn: reported as Mir143hg; single-cell sequencing (PMID 28851704)
- Ptp4a3: single-cell sequencing (PMID 28851704)
- Sorbs2 (sorbin and SH3 domain containing 2): single-cell sequencing (PMID 28851704)
- Cavin1: reported as Ptrf; single-cell sequencing (PMID 28851704)
- Gm26771: single-cell sequencing (PMID 28851704)
- Ptn: experiment (PMID 30826016)
